Gene list: BFTC905
Species: Homo sapiens
Database: Harmonizome dataset CCLE Cell Line Gene Mutation Profiles
Set type: cell line
Association: gene-cell line associations by mutation of gene in cell line
Measurement: gene mutation by hybrid capture sequencing

Genes (95):
AAK1 ABCC3 ACACA ADAM28 ADGRB3 ADGRG4 ALPK1 ATRX AURKC AXIN1 BCR BLM CACNB2 CARS1 CEP43 CHN1 CLTCL1 CREB3L2 CTBP2 CXCR4 DGKB DNAH8 EPHA6 ERN1 ETV1
FCRL4 FGFR3 FLI1 FLNB FMN2 FN1 FOXP1 GLI1 GRIA3 GUCY2C HDAC2 HIF1A IKZF3 ILK IRAK2 ISG15 ITGA5 ITGB4 ITPR1 ITPR2 KAT6B LATS2 LRP1B MAML3 MAP3K1
MAP3K14 MAP3K5 MECOM MTMR11 MYLK NACA NCAM1 NEK3 NFKBIA NOTCH3 NPR1 NPRL2 NR1H2 NRAS OXSR1 PAFAH1B2 PAX3 PDE4DIP PGR PIK3C2A PIK3C2G PKHD1 POU5F1B PPP1R3A PRAG1
PRKCB PRKD3 PRKDC RBPJ RPS6KA5 RPS6KB1 SIK1 SOX2 SPEG SPTAN1 STAT5A STKLD1 TEC TP53 TRPS1 TRRAP TTBK1 TTN VEGFC ZMYND10
